Disease: idiopathic pulmonary fibrosis
Species: Rattus norvegicus
Database: Alliance of Genome Resources disease annotations
Description: A pulmonary fibrosis that is characterized by scarring of the lung characterized by stiffness in the lungs and makes it difficult to breathe.
Identifier: DOID:0050156
Synonyms: cryptogenic fibrosing alveolitis; familial idiopathic pulmonary fibrosis; fibrocystic pulmonary dysplasia; fibrocystic pulmonary dysplasias; Idiopathic Fibrosing Alveolitis, Chronic Form; idiopathic pulmonary fibroses
Parent terms: is a autosomal dominant disease; is a pulmonary fibrosis
Evidence codes: IEA electronic annotation; IMP mutant phenotype

Associated genes (62):
- Ackr1 (atypical chemokine receptor 1 (Duffy blood group)): marker via orthology, IEA based on ACKR1 (Hsa)
- Akt1 (AKT serine/threonine kinase 1): marker via orthology, IEA based on AKT1 (Hsa)
- Apoa1 (apolipoprotein A1): marker via orthology, IEA based on APOA1 (Hsa)
- Brd4 (bromodomain containing 4): implicated via orthology, IEA based on BRD4 (Hsa)
- Ccr3 (C-C motif chemokine receptor 3): marker via orthology, IEA based on CCR3 (Hsa)
- Cflar (CASP8 and FADD-like apoptosis regulator): marker via orthology, IEA based on CFLAR (Hsa)
- Chi3l1 (chitinase 3 like 1): marker via orthology, IEA based on CHI3L1 (Hsa)
- Chit1 (chitinase 1): marker via orthology, IEA based on CHIT1 (Hsa)
- Crlf2 (cytokine receptor-like factor 2): marker via orthology, IEA based on CRLF2 (Hsa)
- Cxcl14 (C-X-C motif chemokine ligand 14): marker via orthology, IEA based on CXCL14 (Hsa)
- Cxcl6 (C-X-C motif chemokine ligand 6): marker via orthology, IEA based on CXCL5 (Hsa)
- Ddr1 (discoidin domain receptor tyrosine kinase 1): marker via orthology, IEA based on DDR1 (Hsa) | implicated, IMP PMID:30119248
- Ear1 (eosinophil-associated, ribonuclease A family, member 1): marker via orthology, IEA based on RNASE3 (Hsa)
- Ear1l1 (eosinophil-associated, ribonuclease A family, member 1 like 1): marker via orthology, IEA based on RNASE3 (Hsa)
- Ehmt2 (euchromatic histone lysine methyltransferase 2): implicated via orthology, IEA based on EHMT2 (Hsa)
- Ep300 (EP300 lysine acetyltransferase): marker via orthology, IEA based on EP300 (Hsa) | implicated, IMP PMID:30119248
- F3 (coagulation factor III, tissue factor): marker via orthology, IEA based on F3 (Hsa)
- Fgfr2 (fibroblast growth factor receptor 2): marker via orthology, IEA based on FGFR2 (Hsa)
- Fosl2 (FOS like 2, AP-1 transcription factor subunit): implicated via orthology, IEA based on Fosl2 (Mmu)
- Hba-a1 (hemoglobin alpha, adult chain 1): marker via orthology, IEA based on HBA1 (Hsa), HBA2 (Hsa)
- Hba-a2 (hemoglobin alpha, adult chain 2): marker via orthology, IEA based on HBA1 (Hsa), HBA2 (Hsa)
- Hba-a3 (hemoglobin alpha, adult chain 3): marker via orthology, IEA based on HBA2 (Hsa)
- Hbb-b1 (hemoglobin, beta adult major chain): marker via orthology, IEA based on HBB (Hsa)
- Hbb-bt (hemoglobin, beta adult t chain): marker via orthology, IEA based on HBB (Hsa)
- Hbbl1 (hemoglobin subunit beta like 1): marker via orthology, IEA based on HBB (Hsa)
- Hspa1a (heat shock protein family A (Hsp70) member 1A): implicated via orthology, IEA based on HSPA1A (Hsa)
- Hspa1b (heat shock protein family A (Hsp70) member 1B): implicated via orthology, IEA based on HSPA1B (Hsa)
- Hspa1l (heat shock protein family A (Hsp70) member 1 like): implicated via orthology, IEA based on HSPA1L (Hsa)
- Il1rl1 (interleukin 1 receptor-like 1): marker via orthology, IEA based on IL1RL1 (Hsa)
- Il2ra (interleukin 2 receptor subunit alpha): marker via orthology, IEA based on IL2RA (Hsa)
- Klrk1 (killer cell lectin like receptor K1): marker via orthology, IEA based on KLRK1 (Hsa)
- LOC100361866 (eosinophil cationic protein-like): marker via orthology, IEA based on RNASE3 (Hsa)
- Mapt (microtubule-associated protein tau): implicated via orthology, IEA based on MAPT (Hsa)
- Mill1 (MHC I like leukocyte 1): marker via orthology, IEA based on MICA (Hsa)
- Mir184 (microRNA 184): marker via orthology, IEA based on MIR184 (Hsa)
- Mir31 (microRNA 31): marker via orthology, IEA based on MIR31 (Hsa)
- Mmp1 (matrix metallopeptidase 1): marker via orthology, IEA based on MMP1 (Hsa)
- Mmp1b (matrix metallopeptidase 1b (interstitial collagenase)): marker via orthology, IEA based on MMP1 (Hsa)
- Mmp3 (matrix metallopeptidase 3): marker via orthology, IEA based on MMP3 (Hsa)
- Muc1 (mucin 1, cell surface associated): marker via orthology, IEA based on MUC1 (Hsa)
- Nedd4l (NEDD4 like E3 ubiquitin protein ligase): implicated via orthology, IEA based on Nedd4l (Mmu)
- Ntrk2 (neurotrophic receptor tyrosine kinase 2): marker via orthology, IEA based on NTRK2 (Hsa)
- Parp1 (poly (ADP-ribose) polymerase 1): marker via orthology, IEA based on PARP1 (Hsa)
- Pot1 (protection of telomeres 1): implicated via orthology, IEA based on Pot1a (Mmu)
- Ptgs2 (prostaglandin-endoperoxide synthase 2): marker via orthology, IEA based on PTGS2 (Hsa)
- Rnase17 (ribonuclease 17): marker via orthology, IEA based on RNASE3 (Hsa)
- Rnase3 (ribonuclease A family member 3): marker via orthology, IEA based on RNASE3 (Hsa)
- Rora (RAR-related orphan receptor A): marker via orthology, IEA based on RORA (Hsa)
- RT1-Db1 (RT1 class II, locus Db1): implicated via orthology, IEA based on HLA-DRB1 (Hsa)
- RT1-Db2 (RT1 class II, locus Db2): implicated via orthology, IEA based on HLA-DRB1 (Hsa)
- Serpine2 (serpin family E member 2): marker via orthology, IEA based on SERPINE2 (Hsa)
- Setd2 (SET domain containing 2, histone lysine methyltransferase): implicated via orthology, IEA based on SETD2 (Hsa)
- Sftpc (surfactant protein C): implicated via orthology, IEA based on Sftpc (Mmu)
- Slc40a1 (solute carrier family 40 member 1): marker via orthology, IEA based on SLC40A1 (Hsa)
- Smad2 (SMAD family member 2): marker via orthology, IEA based on SMAD2 (Hsa)
- Smad6 (SMAD family member 6): marker via orthology, IEA based on SMAD6 (Hsa)
- Stat3 (signal transducer and activator of transcription 3): marker via orthology, IEA based on STAT3 (Hsa)
- Tert (telomerase reverse transcriptase): implicated via orthology, IEA based on TERT (Hsa)
- Tfpi (tissue factor pathway inhibitor): marker via orthology, IEA based on TFPI (Hsa)
- Thbd (thrombomodulin): marker via orthology, IEA based on THBD (Hsa)
- Tnf (tumor necrosis factor): implicated via orthology, IEA based on Tnf (Mmu)
- Tslp (thymic stromal lymphopoietin): marker via orthology, IEA based on TSLP (Hsa)
